long-chain fatty acid omega-1 hydroxylase activity (GO:0120319)
Rattus norvegicus, miEAA, GO Annotations indirect mature

microRNAs (2):
- rno-miR-212-3p
- rno-miR-132-3p
